Organism: Homo sapiens
Source: ChEA3 tissue library, colon
Content: genes co-expressed with the factor in samples of this tissue

Co-expressed genes (300):
SLIT2, SLIT3, SSC5D, NFIC, DDR2, TPM1, PARVA, FBN1, SULF1, CCDC80, FGF2, MN1, PRKD1, HMCN1, MAP1A, PRELP, ATP2B4, CLMP, THBS2, TWIST2, CLIP3, ZBTB4, CAP2, PTGIS, HSPB7,
CACNA2D1, LIMS2, NPTX1, SPOCK1, OLFML2A, HSPB2, NTM, PCDHGB3, MAP1B, RP11-309L24.6, TEAD1, RP11-756G12.1, GREM1, AFAP1, NCAM2, PKD2, NDN, PCDHGA7, MXRA7, TRPC1, ITGB1P1, SHISAL1, PCDHGC5, RBPMS, SGCB,
FBLN5, IRAG1, KANK2, CRYAB, MFAP5, BCL2L2, PEG3, ACTA2, TACR2, CRTAP, NEK7, ABL1, ZHX3, PCDHGB5, ZEB1, RBM24, FNDC1, CALD1, ADAM12, XYLT1, KCNMA1, MYL9, ISLR, RBPMS2, TMEM47,
TSPYL5, AKT3, MAP4, LOX, CDH11, FHOD3, NACC2, PALLD, SCN9A, GNAO1, MYOCD, TNXB, DOK5, TMEM179, HEG1, FAM180A, KCNK2, MSRB3, FBLN2, PPP1R3C, TAGLN, ZFP28, CDH2, DLC1, PBX3,
DGKI, DSTN, SPEG, TPM2, ITGBL1, PTGER3, AGTR1, LAMC1, CYP1B1, CACNA1H, DIP2C, SVEP1, HTRA1, HSPB8, FYCO1, RP11-762B21.5, LPAR1, ANTXR1, COPZ2, SYNC, ANTXR2, AOC3, UCHL1, ZCCHC24, ADAM33,
ATP1A2, NFASC, FLNC, ACTG2, MXRA8, RNF150, THRA, TIMP2, DIXDC1, PRKG1, KCND2, HAND2, TGFB1I1, MRGPRF, LTBP4, PDZRN3, PRIMA1, WI2-1896O14.1, PDE1C, FRMD6, RAP1BP1, SHC3, HSPB6, TNS1, DCN,
UBE4B, PRKCA, VEGFB, MAP3K6, INHBA, NRK, TMEM200B, LRIG1, PLIN4, ACTC1, EXT1, GREM2, NPR2, PLCL1, RP11-81B10.2, NAP1L3, VEGFC, MGP, NFATC4, FERMT2, DZIP1, DPYSL3, SMTN, KIAA1755, IGFBP4,
MRAS, RPS20P20, MICU3, COL6A2, COL16A1, BMPER, SMYD1, CNN1, GLI2, C22orf23, MEIS1, MOXD1, ECM2, ADCY5, PCDHGA2, PTPN21, COL21A1, NYNRIN, FAP, MARVELD1, PAPPA, RP11-136F16.2, IGFBP3, ARID5B, PRG4,
HAS2, NCOR2, DENND2B, NEXN, SERPINE2, CAND2, CALHM5, XXBAC-B562F10.12, VGLL3, ALDH1L2, DMPK, SH3PXD2A, PGM5, LTBP2, ACAN, MAB21L2, CXCL12, BTC, FAM110B, TMOD1, KLF11, POPDC2, IGF1R, TEAD3, SPART,
RAB9B, CSRP1, MYH11, MAPKAP1, ANK2, MAMDC2, JCAD, TSHZ3, VCAN, CITED2, FAM204CP, FZD8, SGCD, PPP1R12B, BACE1, CFL2, GPRASP1, MYOM1, TMEM35A, POPDC1, CBX7, LHFPL6, SCMH1, DKK2, SEPTIN11,
ACACB, SRF, PLPP7, FAT4, FXYD6, NGB, AEBP1, SCUBE3, TNRC18, RUSC2, LIFR, DAB2, SAMD4A, CASQ2, SORBS1, WNK1, NR3C1, CLIP4, ITGA7, B3GNT9, FOXF2, KCTD10, PLXNB3, RP11-686D22.7, CPXM2,
PABPC4L, RAB23, KIRREL1, AC013461.1, ITGA11, CCBE1, EPHA5, SYDE1, MDFIC, ASPN, TCEAL2, NID2, ITPR1, ANGPTL1, NPR3, RSPO3, STON1, RAPH1, STARD13, GDF6, KATNAL1, PEA15, LMOD1, DPT, FBXO30

Transcription factor: NFIX (nuclear factor I X)
